Organism: Macaca mulatta
Source: Gene Ontology annotations
Aspect: biological process
Evidence codes: IEA electronic annotation

Genes annotated directly (1):
- HPRT1 (hypoxanthine phosphoribosyltransferase 1): involved in, IEA

Further genes annotated to more specific terms (1):
PARK7

GO term: positive regulation of dopamine metabolic process
Any process that activates or increases the frequency, rate or extent of the chemical reactions and pathways involving dopamine.
Identifier: GO:0045964
Synonyms: positive regulation of dopamine metabolism; up regulation of dopamine metabolic process; up-regulation of dopamine metabolic process; upregulation of dopamine metabolic process
Parent terms: is a positive regulation of amine metabolic process; is a regulation of dopamine metabolic process
Regulates: positively regulates dopamine metabolic process
Child terms with annotated genes: positive regulation of dopamine biosynthetic process (1)
